Organism: Sus scrofa
Source: Gene Ontology annotations
Aspect: biological process
Evidence codes: IEA electronic annotation

Genes annotated directly (1):
- PLA2G2D (phospholipase A2 group IID): involved in, IEA

Further genes annotated to more specific terms (2):
SELENOS ZP3

GO term: regulation of acute inflammatory response to antigenic stimulus
Any process that modulates the frequency, rate, or extent of an acute inflammatory response to an antigenic stimulus.
Identifier: GO:0002864
Parent terms: is a regulation of acute inflammatory response; is a regulation of inflammatory response to antigenic stimulus
Regulates: regulates acute inflammatory response to antigenic stimulus
Child terms with annotated genes: negative regulation of acute inflammatory response to antigenic stimulus (1); positive regulation of acute inflammatory response to antigenic stimulus (1); regulation of hypersensitivity (1)
